# positive regulation of chemokine-mediated signaling pathway

Organism: Homo sapiens
Source: Gene Ontology annotations
Aspect: biological process
Evidence codes: IDA direct assay

Any process that increases the rate, frequency or extent of a chemokine-mediated signaling pathway.

Genes annotated directly (2):
- EDN1 (endothelin 1): acts upstream of, IDA PMID:17178876
- HIF1A (hypoxia inducible factor 1 subunit alpha): acts upstream of, IDA PMID:17178876

Complexes and other annotated entities (1):
- Amyloid-beta protein 42 oligomeric complex: involved in, IDA (occurs in microglial cell; part of microglial cell activation; has input CX3CR1) PMID:28912710

Further genes annotated to more specific terms (1):
TREM2

Identifier: GO:0070101
Synonyms: positive regulation of chemokine-mediated signalling pathway
Parent terms: is a positive regulation of cytokine-mediated signaling pathway; is a positive regulation of G protein-coupled receptor signaling pathway; is a regulation of chemokine-mediated signaling pathway
Regulates: positively regulates chemokine-mediated signaling pathway
Child terms with annotated genes: positive regulation of C-C chemokine receptor CCR7 signaling pathway (1)
